Organism: Xenopus tropicalis
Source: Alliance of Genome Resources disease annotations
Further genes annotated only to more specific terms: 583
Evidence codes: IEA electronic annotation

Associated genes (67):
- apaf1 (apoptotic peptidase activating factor 1): implicated via orthology, IEA based on Apaf1 (Rno)
- apoe (apolipoprotein E): implicated via orthology, IEA based on APOE (Hsa)
- aqp4 (aquaporin 4): marker via orthology, IEA based on Aqp4 (Rno)
- bad (BCL2 associated agonist of cell death): implicated via orthology, IEA based on Bad (Rno)
- bax (BCL2-associated X protein): marker via orthology, IEA based on Bax (Rno)
- bcl2 (B-cell CLL/lymphoma 2): implicated via orthology, IEA based on Bcl2 (Rno)
- bcl2l1 (BCL2 like 1): marker via orthology, IEA based on Bcl2l1 (Rno)
- bdnf (brain-derived neurotrophic factor): implicated via orthology, IEA based on BDNF (Hsa)
- casp3.2 (caspase 3, gene 2): marker via orthology, IEA based on Casp3 (Rno)
- casp7 (caspase 7): marker via orthology, IEA based on Casp7 (Rno)
- cat (catalase, gene 1): marker via orthology, IEA based on Cat (Rno)
- cat.2 (catalase, gene 2): marker via orthology, IEA based on Cat (Rno)
- cat.3 (catalase, gene 3): marker via orthology, IEA based on Cat (Rno)
- cept1 (choline/ethanolamine phosphotransferase 1): implicated via orthology, IEA based on bbc (Dme)
- chpt1 (choline phosphotransferase 1): implicated via orthology, IEA based on bbc (Dme)
- clu (clusterin): marker via orthology, IEA based on Clu (Rno)
- cntf (ciliary neurotrophic factor): implicated via orthology, IEA based on Cntf (Rno)
- crb1 (crumbs 1, cell polarity complex component): implicated via orthology, IEA based on crb (Dme)
- crb2 (crumbs 2, cell polarity complex component): implicated via orthology, IEA based on crb (Dme)
- dusp1 (dual specificity phosphatase 1): implicated via orthology, IEA based on Dusp1 (Rno)
- epha2 (EPH receptor A2): implicated via orthology, IEA based on Epha2 (Rno)
- fgf2 (fibroblast growth factor 2): marker via orthology, IEA based on Fgf2 (Rno) | implicated via orthology, IEA based on FGF2 (Hsa)
- fxn (frataxin): implicated via orthology, IEA based on FXN (Hsa)
- grk1 (G protein-coupled receptor kinase 1): marker via orthology, IEA based on Grk1 (Rno)
- hgf (hepatocyte growth factor): marker via orthology, IEA based on Hgf (Rno) | implicated via orthology, IEA based on HGF (Hsa)
- hmgb1 (high mobility group box 1): implicated via orthology, IEA based on Hmgb1 (Rno)
- hmox1 (heme oxygenase 1): marker via orthology, IEA based on Hmox1 (Rno)
- hspb1 (heat shock protein family B (small) member 1): implicated via orthology, IEA based on Hspb1 (Rno)
- il10 (interleukin 10): marker via orthology, IEA based on IL10 (Hsa)
- il18 (interleukin 18 gene 1): marker via orthology, IEA based on IL18 (Hsa)
- il1b (interleukin 1 beta): marker via orthology, IEA based on Il1b (Rno)
- il6 (interleukin 6): marker via orthology, IEA based on Il6 (Rno)
- kcnj10 (potassium inwardly rectifying channel subfamily J member 10): marker via orthology, IEA based on Kcnj10 (Rno)
- LOC100487834 (aquaporin-4): marker via orthology, IEA based on Aqp4 (Rno)
- LOC100494743 (intercellular adhesion molecule 5): implicated via orthology, IEA based on Icam1 (Rno)
- LOC100494903 (intercellular adhesion molecule 5): implicated via orthology, IEA based on Icam1 (Rno)
- LOC100496716 (interleukin-18): marker via orthology, IEA based on IL18 (Hsa)
- LOC105946938 (interleukin-1 beta-like): marker via orthology, IEA based on Il1b (Rno)
- LOC108644500 (intercellular adhesion molecule 3): implicated via orthology, IEA based on Icam1 (Rno)
- lpar1 (lysophosphatidic acid receptor 1): marker via orthology, IEA based on Lpar1 (Rno)
- lrp1 (LDL receptor related protein 1): marker via orthology, IEA based on Lrp1 (Rno)
- map2k4 (mitogen-activated protein kinase kinase 4): marker via orthology, IEA based on Map2k4 (Rno)
- nos3 (nitric oxide synthase 3): implicated via orthology, IEA based on Nos3 (Rno)
- opa1 (optic atrophy 1 (autosomal dominant)): marker via orthology, IEA based on Opa1 (Rno)
- opn4 (opsin 4): implicated via orthology, IEA based on ninaE (Dme)
- opn4b (melanopsin B): implicated via orthology, IEA based on ninaE (Dme)
- pisd (phosphatidylserine decarboxylase): implicated via orthology, IEA based on Pisd (Dme)
- plcb4 (phospholipase C beta 4): implicated via orthology, IEA based on norpA (Dme)
- ppt1 (palmitoyl-protein thioesterase 1): implicated via orthology, IEA based on Ppt1 (Dme)
- prph2l (peripherin 2 like): marker via orthology, IEA based on Prph2 (Rno)
- ptger1 (prostaglandin E receptor 1): marker via orthology, IEA based on Ptger1 (Rno)
- ptger2 (prostaglandin E receptor 2): implicated via orthology, IEA based on Ptger2 (Rno)
- ptger3 (prostaglandin E receptor 3): marker via orthology, IEA based on Ptger3 (Rno)
- ptger4 (prostaglandin E receptor 4): marker via orthology, IEA based on Ptger4 (Rno)
- ren (renin): implicated via orthology, IEA based on Ren (Rno)
- rnf2 (ring finger protein 2): marker via orthology, IEA based on Rnf2 (Rno)
- serpine1 (serpin peptidase inhibitor, clade E (nexin, plasminogen activator inhibitor type 1), member 1): marker via orthology, IEA based on SERPINE1 (Hsa)
- serpinf1 (serpin peptidase inhibitor, clade F (alpha-2 antiplasmin, pigment epithelium derived factor), member 1): implicated via orthology, IEA based on SERPINF1 (Hsa)
- sod2 (superoxide dismutase 2): marker via orthology, IEA based on Sod2 (Rno) | implicated via orthology, IEA based on SOD2 (Hsa)
- stat3 (signal transducer and activator of transcription 3 gene 1): implicated via orthology, IEA based on Stat3 (Rno)
- stat3.2 (signal transducer and activator of transcription 3, gene 2): implicated via orthology, IEA based on Stat3 (Rno)
- thy1 (Thy-1 cell surface antigen): marker via orthology, IEA based on Thy1 (Rno)
- tnf (tumor necrosis factor): implicated via orthology, IEA based on Tnf (Rno)
- uchl1 (ubiquitin C-terminal hydrolase L1): marker via orthology, IEA based on Uchl1 (Rno)
- vegfa (vascular endothelial growth factor A): implicated via orthology, IEA based on Vegfa (Rno)
- vegfb (vascular endothelial growth factor B): implicated via orthology, IEA based on Vegfa (Rno)
- xdh (xanthine dehydrogenase): implicated via orthology, IEA based on Xdh (Rno)

Disease: retinal disease
An eye disease that is located in the retina.
Identifier: DOID:5679
Synonyms: retinal diseases; RETINAL DISORDER; RETINAL DISORDERS
Parent terms: is a eye disease
Child terms with annotated genes: bradyopsia (2); Aland Island eye disease (1); bestrophinopathy (1); Bietti crystalline corneoretinal dystrophy (2); cone dystrophy (4); foveal hypoplasia 1 (1); foveal hypoplasia 2 (1); retinal dystrophy with leukodystrophy (1); retinal arterial tortuosity (1); retinal vasculopathy with cerebral leukodystrophy (1); distal arthrogryposis type 5 (2); familial benign fleck retina (1); fundus albipunctatus (5); hypertensive retinopathy (4); retinopathy of prematurity (35); Leber congenital amaurosis (40); retinal vascular disease (205); retinitis (16); retinal detachment (21); retinal edema (12); retinal degeneration (394); night blindness (18); Retinal Hemorrhage (1); Microcephaly and Chorioretinopathy (3); Retinal Neoplasms (9); Retinal Dysplasia (1); neovascular inflammatory vitreoretinopathy (16)
